GO term: positive regulation of centrosome duplication
Species: Sus scrofa
Database: Gene Ontology annotations
Description: Any process that increases the frequency, rate or extent of centrosome duplication. Centrosome duplication is the replication of a centrosome, a structure comprised of a pair of centrioles and peri-centriolar material from which a microtubule spindle apparatus is organized.
Identifier: GO:0010825
Parent terms: is a regulation of centrosome duplication; is a positive regulation of cell cycle process
Regulates: positively regulates centrosome duplication
Aspect: biological process
Evidence codes: IEA electronic annotation

Genes annotated directly (3):
- CEP120 (centrosomal protein 120): involved in, IEA
- CEP295 (centrosomal protein 295): involved in, IEA
- ROCK2 (Rho associated coiled-coil containing protein kinase 2): involved in, IEA
